Organism: Homo sapiens
Source: Gene Ontology annotations
Aspect: biological process
Evidence codes: IBA biological aspect of ancestor; IEA electronic annotation; IMP mutant phenotype; ISS sequence or structural similarity; NAS non-traceable author statement; TAS traceable author statement

Genes annotated directly (15):
- SYT8 (synaptotagmin 8): involved in, IEA
- PKDREJ (polycystin family receptor for egg jelly): involved in, TAS PMID:9949214
- SPESP1 (sperm equatorial segment protein 1): involved in, IEA; IBA
- ABHD2 (abhydrolase domain containing 2, acylglycerol lipase): involved in, IEA
- IFTAP (intraflagellar transport associated protein): involved in, IBA
- TNP2 (transition protein 2): involved in, IBA
- TRIM36 (tripartite motif containing 36): involved in, IBA
- ADCY3 (adenylate cyclase 3): involved in, ISS; IEA
- PRND (prion like protein doppel): involved in, ISS; IEA
- AKAP3 (A-kinase anchoring protein 3): involved in, TAS PMID:10319321
- PCSK4 (proprotein convertase subtilisin/kexin type 4): involved in, ISS
- STX2 (syntaxin 2): involved in, ISS
- ACR (acrosin): involved in, IMP PMID:2550339; IMP PMID:37004249; TAS; IBA
- ROPN1B (rhophilin associated tail protein 1B): involved in, NAS PMID:11278869
- GARIN1B (golgi associated RAB2 interactor 1B): involved in, ISS

Further genes annotated to more specific terms (7):
ZP4, SYT6, UNC13B, RAB3A, RIMS1, EQTN, FER1L5

GO term: acrosome reaction
The discharge, by sperm, of a single, anterior secretory granule following the sperm's attachment to the zona pellucida of the oocyte. The process begins with the fusion of the outer acrosomal membrane with the sperm plasma membrane and ends with the exocytosis of the acrosomal contents into the zona pellucida.
Identifier: GO:0007340
Parent terms: is a reproductive process; part of single fertilization
Child terms with annotated genes: acrosome matrix dispersal (1); membrane fusion involved in acrosome reaction (1); acrosomal vesicle exocytosis (6)
